# SRP-dependent cotranslational protein targeting to membrane, translocation

Organism: Dictyostelium discoideum
Source: Gene Ontology annotations
Aspect: biological process
Evidence codes: IBA biological aspect of ancestor

The process during cotranslational membrane targeting wherein proteins move across a membrane. SRP and its receptor initiate the transfer of the nascent chain across the endoplasmic reticulum (ER) membrane; they then dissociate from the chain, which is transferred to a set of transmembrane proteins, collectively called the translocon. Once the nascent chain translocon complex is assembled, the elongating chain passes directly from the large ribosomal subunit into the centers of the translocon, a protein-lined channel within the membrane. The growing chain is never exposed to the cytosol and does not fold until it reaches the ER lumen.

Genes annotated directly: involved in, IBA (5):
sec61a, sec61b, srp14-1, srp14-2, srp54

Identifier: GO:0006616
Synonyms: SRP-dependent cotranslational membrane targeting, translocation; SRP-dependent cotranslational protein-membrane targeting, translocation; translocation during SRP-dependent cotranslational protein targeting to membrane
Parent terms: is a intracellular protein transmembrane transport; part of SRP-dependent cotranslational protein targeting to membrane
